Organism: Candida parapsilosis CDC317
Source: Gene Ontology annotations
Aspect: molecular function
Evidence codes: IEA electronic annotation

Genes annotated directly (2):
- CPAR2_204230 (multifunctional nuclease): enables, IEA
- EXO1 (Rad2 family nuclease): enables, IEA

GO term: 5'-3' DNA exonuclease activity
Catalysis of the sequential cleavage of mononucleotides from a free 5' terminus of a DNA molecule.
Identifier: GO:0035312
Synonyms: 5'-3' exodeoxyribonuclease activity
Parent terms: is a 5'-3' exonuclease activity; is a DNA exonuclease activity, producing 5'-phosphomonoesters
Child terms with annotated genes: single-stranded DNA 5'-3' DNA exonuclease activity (1); double-stranded DNA 5'-3' DNA exonuclease activity (1)
